GO term: spliceosome conformational change to release U4 (or U4atac) and U1 (or U11)
Species: Aspergillus nidulans FGSC A4
Database: Gene Ontology annotations
Description: Rearrangement of the pre-catalytic spliceosome containing U4 (or U4atac) and U1 (or U11) snRNPs to unpair U4 (or U4atac) from U6 (or U6atac) and release it from the spliceosomal complex along with U1 (or U11).
Identifier: GO:0000388
Parent terms: is a protein-RNA complex assembly; part of spliceosomal conformational changes to generate catalytic conformation
Aspect: biological process
Evidence codes: IBA biological aspect of ancestor

Genes annotated directly (1):
- ANIA_10194 (ATP-dependent RNA helicase BRR2): involved in, IBA
